D-566MG
Homo sapiens, Harmonizome dataset Sanger Dependency Map Cancer Cell Line Proteomics

Link: https://cellmodelpassports.sanger.ac.uk/passports/SIDM00206
Set type: cell line
Association: gene-cell line associations by differential expression of genes across cell lines
Measurement: protein expression by mass spectrometry

Higher abundance (98):
- ACSS3 (acyl-CoA synthetase short chain family member 3)
- ACTN1 (actinin alpha 1)
- ACTR1A (actin related protein 1A)
- ALDH1B1 (aldehyde dehydrogenase 1 family member B1)
- ANKH (ANKH inorganic pyrophosphate transport regulator)
- APLP2 (amyloid beta precursor like protein 2)
- ARPC4 (actin related protein 2/3 complex subunit 4)
- ATG2B (autophagy related 2B)
- ATXN3 (ataxin 3)
- BAZ2A (bromodomain adjacent to zinc finger domain 2A)
- BRCC3 (BRCA1/BRCA2-containing complex subunit 3)
- CALD1 (caldesmon 1)
- CD81 (CD81 molecule)
- CDC42BPB (CDC42 binding protein kinase beta)
- CEP131 (centrosomal protein 131)
- CFAP70 (cilia and flagella associated protein 70)
- CLIC4 (CLIC family member 4)
- CNN2 (calponin 2)
- COL10A1 (collagen type X alpha 1 chain)
- COL6A1 (collagen type VI alpha 1 chain)
- COL6A2 (collagen type VI alpha 2 chain)
- CRTAP (cartilage associated protein)
- CSNK2A1 (casein kinase 2 alpha 1)
- CSRP1 (cysteine and glycine rich protein 1)
- CTU2 (cytosolic thiouridylase subunit 2)
- CUL4B (cullin 4B)
- DYNC1H1 (dynein cytoplasmic 1 heavy chain 1)
- EXOC1 (exocyst complex component 1)
- FBLIM1 (filamin binding LIM protein 1)
- FKBP7 (FKBP prolyl isomerase 7)
- FLNA (filamin A)
- FLNC (filamin C)
- FN1 (fibronectin 1)
- FSAF1 (40S small subunit processome assembly factor 1)
- GBP1 (guanylate binding protein 1)
- GLIPR2 (GLI pathogenesis related 2)
- GPR82 (G protein-coupled receptor 82)
- HACL1 (2-hydroxyacyl-CoA lyase 1)
- HSPG2 (heparan sulfate proteoglycan 2)
- ILK (integrin linked kinase)
- ITGA5 (integrin subunit alpha 5)
- JPH2 (junctophilin 2)
- KIF14 (kinesin family member 14)
- LAMB1 (laminin subunit beta 1)
- LAMC1 (laminin subunit gamma 1)
- LAMC3 (laminin subunit gamma 3)
- LIMS1 (LIM zinc finger domain containing 1)
- LOXL4 (lysyl oxidase like 4)
- MEF2B (myocyte enhancer factor 2B)
- MMP27 (matrix metallopeptidase 27)
- MSK32
- MYH11 (myosin heavy chain 11)
- MYH9 (myosin heavy chain 9)
- MYL6 (myosin light chain 6)
- MYL9 (myosin light chain 9)
- MYO9B (myosin IXB)
- MYOZ2 (myozenin 2)
- NEXN (nexilin F-actin binding protein)
- NUB1 (negative regulator of ubiquitin like proteins 1)
- OA25
- OFD1 (OFD1 centriole and centriolar satellite protein)
- P3H1 (prolyl 3-hydroxylase 1)
- P3H3 (prolyl 3-hydroxylase 3)
- P3H4 (prolyl 3-hydroxylase family member 4 (inactive))
- P4HA1 (prolyl 4-hydroxylase subunit alpha 1)
- P4HA2 (prolyl 4-hydroxylase subunit alpha 2)
- PARVA (parvin alpha)
- PAWR (pro-apoptotic WT1 regulator)
- PDLIM5 (PDZ and LIM domain 5)
- PDLIM7 (PDZ and LIM domain 7)
- PICALM (phosphatidylinositol binding clathrin assembly protein)
- PLOD1 (procollagen-lysine,2-oxoglutarate 5-dioxygenase 1)
- PLOD3 (procollagen-lysine,2-oxoglutarate 5-dioxygenase 3)
- POFUT2 (protein O-fucosyltransferase 2)
- PPM1B (protein phosphatase, Mg2+/Mn2+ dependent 1B)
- PPP1CB (protein phosphatase 1 catalytic subunit beta)
- PPP1R12A (protein phosphatase 1 regulatory subunit 12A)
- PRRC1 (proline rich coiled-coil 1)
- RAB23 (RAB23, member RAS oncogene family)
- RNF185 (ring finger protein 185)
- RSU1 (Ras suppressor protein 1)
- SEC23A (SEC23 homolog A, COPII component)
- SERPINA10 (serpin family A member 10)
- SERPINH1 (serpin family H member 1)
- SFI1 (SFI1 centrin binding protein)
- SLC7A3 (solute carrier family 7 member 3)
- TAF9B (TATA-box binding protein associated factor 9b)
- TAGLN (transgelin)
- TGFB1I1 (transforming growth factor beta 1 induced transcript 1)
- TLN1 (talin 1)
- TPM1 (tropomyosin 1)
- TPM2 (tropomyosin 2)
- TPM4 (tropomyosin 4)
- TRIM27 (tripartite motif containing 27)
- ULBP2 (UL16 binding protein 2)
- VASN (vasorin)
- ZKSCAN2 (zinc finger with KRAB and SCAN domains 2)
- ZNF346 (zinc finger protein 346)

Lower abundance (97):
AACS, ACADS, ADD3, ADO, AFF4, ALDH5A1, ALG5, ARIH2, ARL2BP, BAIAP2L1, BLOC1S1, C11orf58, C19orf25, CACNA1B, CADPS, CBX2, CCDC12, CDC27, CDC50A, CDK5RAP1, CHCHD6, CNOT8, COIL, COQ3, CROT,
DHRS3, DIAPH2, DNM1, FABP5, FAM120B, FANCI, GAK, GLMN, GSE1, GSTT1, GXYLT1, HELLS, HSF1, IDI1, IFT20, IMPACT, INTS7, IQCB1, KDM5B, KIAA1217, KRT20, LAMTOR2, LRRC20, LRRC27, MAGEA1,
MED9, MYO15A, NFXL1, NHLRC3, NOTCH1, NRG1, OAT, OR4E2, OR8B8, PAK1, PCBD2, PCCB, PGK2, POLG2, RBM15B, RFC1, SETD1A, SETD2, SLBP, SLC19A1, SMG1, SNRNP27, SNX15, SPOUT1, ST3GAL1,
STK26, STK3, STRIP2, TCEAL3, TCTN3, TDP2, TES, TKFC, TONSL, TTC7A, TUT1, UBE2B, UNK, UROS, VPS13A, VPS26B, WAS, WNT5B, ZDHHC5, ZNF800, ZNF830, ZWILCH
